Gene group: IQ motif containing GTPase activating protein family (IQGAP)
Species: Homo sapiens
Database: HGNC gene groups
Description: References: PMID:25722290.
Identifier: HGNC group 2021

Members (3):
- IQGAP2 (IQ motif containing GTPase activating protein 2)
- IQGAP1 (IQ motif containing GTPase activating protein 1)
- IQGAP3 (IQ motif containing GTPase activating protein 3)
